Gene list: PMC8477010-Table 7.XLSX-C5 CC - Down-Unnamed 12
Species: Homo sapiens
Database: Enrichr library Rummagene signatures
Study: PMC8477010
Set type: gene sets mined from supplementary tables of open-access papers
Resource: https://rummagene.com/

Labelled down (469):
UQCRC2, MRPS12, SLC25A28, TIMM9, GATM, PPOX, MRPL20, ALDH18A1, SLC25A24, SLC25A42, MYOC, SLC25A3, RDH13, ATP5ME, ATP5F1EP2, ACAD9, MRPS17, DNAJC30, SLC25A47, NDUFC1, NDUFS7, SIGMAR1, SLC25A53, COX6A1, MPC1,
TMEM201, MRPL37, NDUFV2, TMEM43, MRPL19, COXFA4L2, TMEM120A, MRPS34, NDUFV3, MRPL18, NDUFA5, NDUFA6, COQ2, KCNH1, MPV17, SLC25A37, CHCHD10, PAM16, UQCC2, HSPD1, NDUFA2, TIMM44, STAR, THEM4, ATP5F1A,
MTG2, SLC25A14, CRLS1, NDUFB5, NOA1, SFXN1, MT-ND4, IMMT, DHODH, DNAJC11, NDUFS8, SLC25A26, SLC25A18, MRPS18A, LDHD, MRPS6, SLC25A38, HADHA, CRAT, NDUFC2, HIGD2A, PLA2G4A, MRPS16, FPGS, PGS1,
MRPS2, MTCH2, RSAD2, SDHB, MRPL21, NDUFB3, MRPL53, MRPS5, ATP5MF, UQCC3, COX15, CDS2, AIFM3, MRPL42, TIMM21, CPT2, ABCB7, TMEM177, MRPL35, BCL2L1, NEMP1, MRPL13, SLC25A27, SLC25A39, NDUFS1,
PRODH, SLC27A1, SLC25A34, MRPS11, MICU1, PARL, COX6A2, NDUFA9, ITPR1, COQ7, SLC25A1, MRPL1, COX7A2, UQCRFS1, LRRK2, ATP11B, ATP5F1B, SLC9B2, MRPL3, ATP5MGL, ATP5F1D, P2RX5, MRPL4, TIMM13, MRPL22,
SLC25A23, MRPS7, ATP5MC2, PARK7, MRPL32, NDUFAB1, NDUFS5, AFG3L2, SLC25A52, TMEM14EP, MT-ND4L, NDUFB9, OXA1L, HCCS, MRPL11, GRPEL2, COQ8B, MRPL44, TIMMDC1, MRPL47, SLC25A32, UQCR11, SLC25A36, NDUFB10, COX7C,
NDUFA10, SLC25A12, NDUFB11, DPY19L4, TMEM120B, SIRT5, LEMD2, MRPL2, KGD4, SLC8B1, MPV17L2, MRPL57, SDHC, MRPL51, COX10, MRPL9, PTCD3, HIGD1A, SFXN4, MICU2, LEMD3, ACAD11, NME4, MTG1, NDUFAF2,
SLC25A35, TMEM126A, MRPL39, NDUFB7, SLC25A5, SLC25A20, HADHB, MRPL10, TMEM70, NDUFB2, UQCRHL, LRPPRC, AIFM1, SLC25A16, AGK, LMNB2, MT-CYB, ATP5PO, BCS1L, COX16, PMPCB, TMEM14DP, MRPS18B, UQCRFS1P1, SRC,
NDUFAF6, CLU, SMIM20, MTCH1, SMAD1, MRPS27, LETM1, TIMM50, MRPS23, MRPL12, ERN1, CLPX, LETM2, COX7A2P2, COQ9, MRPL48, NDUFAF4, NDUFAF1, GCAT, TIMM23B, ATP5MG, MT-ATP6, TMEM65, COQ3, BOK,
MRPL50, MT-ND6, MRPL40, COX5B, ENDOG, CKMT1A, PINK1, HIGD2B, ATP5PD, SPAG4, SDHAF4, TIMM8B, MRPL30, ZMPSTE24, ALAS2, COX20, SLC25A15, ACADVL, NDUFA1, DNAJC15, UQCC1, NDUFS3, MPC2, ATP5MC1, MRPL17,
NDUFV1, PET100, P2RX4, SLC25A33, LMNB1, NDUFC2-KCTD14, MRPL28, SLC25A10, MTFP1, P2RX3, NDUFA8, IMMP1L, L2HGDH, MRPL54, COA3, CYP11A1, MRPL27, ROMO1, UCP2, SLC25A11, TIMM10B, PLA2G4B, MRPS10, ETFDH, NEU4,
CNP, SLC25A19, MRPS31, MICU3, DAP3, SCO1, MT-ATP8, SMAD3, NDUFA12, MCU, ERAL1, NNT, SMDT1, ABCB8, MRPS28, SIRT1, SLC25A25, NDUFS6, SUN2, DPY19L3, GPD2, MRPL14, FAM169A, COX6C, TM7SF2,
P2RX7, SPNS1, ABCB10, MRPL45, MRPL41, CHCHD3, SIRT4, MRPS25, NDUFA3, COX18, COQ5, LETMD1, SLC25A45, PMPCA, ATP5PF, MRPL33, SUN1, TIMM29, ATP5F1E, ATP5MC3, NDUFS2, NEMP2, UQCR10, AURKAIP1, PPIF,
TMEM11, SDHA, TMEM14C, UQCRH, APOOL, FECH, COX7B, RNF13, CKMT1B, OMA1, MT-ND3, CBX3, MRPS30, NDUFB4, NDUFAF3, SURF1, FOXRED1, NDUFB8, PHB1, UQCRQ, MRPL38, SLC25A30, TTC19, MRPS14, TIMM22,
MCUR1, SDHD, DNAJC19, GRPEL1, RCC1L, TOMM40, GHITM, PHB2, TIMM10, COX5A, NRM, FDXR, SLC25A22, NUTF2, TIMM8A, MRPL34, COX6B1, TMEM14B, MATR3, NDUFAF5, DUSP18, COX8A, SNCA, CHDH, PISD,
SHMT2, MRPL15, MRPS24, PSEN2, NDUFA13, SLC25A51, OPA1, MRS2, SLC25A44, PSEN1, PTPMT1, MRPS18C, SLC25A4, TRA2B, MRPL23, MRPL58, ATP5F1C, MRPL43, MRPL52, MRPL46, MAIP1, MRPS22, IMMP2L, TRAP1, MRPS33,
COQ10B, SLC25A13, MRPS26, MT-ND5, PDE2A, COQ4, NDUFA7, CYC1, TAMM41, COQ10A, COX6B2, MRPL55, NDUFB6, MRPS35, NDUFA11, CHCHD1, TOR1AIP1, MRPL36, MT-CO2, MT-ND1, TIMM17B, MTHFD2L, SCO2, STAT3, UQCRB,
MRPL16, TIMM17A, COQ6, EMD, SLC25A40, UNC50, COQ8A, EFHD1, LYN, TMEM126B, YME1L1, COX11, P2RX6, TYMS, COX7A2L, COXFA4, RPS3, LBR, TIMM23, BDH1, MT-ND2, GUF1, UCP3, MT-CO1, CYCS,
MRPS21, MRPL49, GOT2, APOO, MRPS15, UQCRC1, CHCHD6, SLC25A29, MRPL24, EXOG, JMJD7-PLA2G4B, MRPS9, ECSIT, MT-CO3, STOML2, SPG7, COX4I1, DPY19L1, NDUFS4
